# NEUROMUSCULAR DISORDER, CONGENITAL, WITH DYSMORPHIC FACIES

Organism: Rattus norvegicus
Source: Rat Genome Database disease ontology annotations
Evidence codes: ISO sequence orthology

This disease is an autosomal recessive disorder characterized by impaired skeletal muscle development, usually resulting in hypotonia and secondary joint contractures, and dysmorphic facial features. Features are apparent from birth.

Genes annotated directly (1):
- Filip1 (filamin A interacting protein 1): ISO from OMIM; ISO from ClinVar PMID:25741868

Identifier: DOID:9005257
Synonyms: congenital neuromuscular disorder with dysmorphic facies; NMDF
Parent terms: is a Facies; is a Muscle Hypotonia
